Organism: Homo sapiens
Source: GeneSigDB
Tissue: Stem Cell
Study organism: Human
Platform: affy_U133Plus2
Source paper: PMID 18381423, SuppTable1c1

Genes (168):
ABI1, ADK, ADTRP, ANLN, ANXA1, APOBEC3B, APP, ARL6IP6, ASPM, ATAD2, BAALC, BARD1, BCL2A1, BMPR2, BUB1, BUB1B, CCNA2, CCNB1, CCNB2, CCNE2, CD274, CDC20, CDC25A, CDC7, CDCA2,
CDCA7, CDK1, CDKN3, CENPA, CENPE, CENPF, CENPH, CENPK, CENPU, CEP55, CIP2A, CLGN, CNIH3, COL11A1, CRYBG1, CSTF3, DEPDC1, DEPDC1B, DHFR, DLEU2, DLGAP5, DTL, E2F7, E2F8, EGR3,
EIF3F, EMC1, ENPP1, EREG, ETS1, ETV1, EZH2, F3, FANCD2, FBXO5, FKBP5, FMNL2, FOS, G3BP1, GAS2L3, GEM, GINS2, GPAT3, HELLS, HHIP, HLA-DPA1, HLA-DRA, HLA-DRB1, HLA-DRB4, HMGB2,
HMMR, ID4, IQGAP3, ITGB8, ITPRIPL2, KIF11, KIF14, KIF15, KIF18B, KIF20A, KIF23, KIF2C, KIF4A, KNL1, LINC00973, LMNB1, LRRC17, LRRC8C, MAD2L1, MAN1A1, MCM10, MEX3D, MFAP5, MIR155, MIS18A,
MKI67, MMP1, MOXD1, MPHOSPH6, MPHOSPH9, MTSS2, NASP, NCAPG, NDC80, NDP, NEK2, NR2F2, NSD2, NTNG1, NUF2, NUSAP1, PARP8, PBK, PCDH7, PCLAF, PKIA, PLK4, PRC1, PRIM1, PRSS12,
PSIP1, PTN, PTPRB, RAD51AP1, RAP2B, RBL1, RFC5, RGS5, RP11-122A3.2, RP11-432B6.3, RRM2, RUMY3, SACK1D, SAP30, SAT1, SCARA3, SCIN, SGO2, SHCBP1, SMC6, SPAG5, SPATA22, SPC24, SPC25, SSX2IP,
STXBP6, TAGLN3, TCF19, THBD, TIPRL, TMEM33, TMSB15A, TNFRSF19, TNFRSF21, TOP2A, TRAPPC3, TRHDE, TTK, UBE2C, UHRF1, VIM, WDR76, WSB1

Signature: StemCell_Riggi08_206genes
Table 1c. hMSCs DBDM Repressed genes
